Organism: Homo sapiens
Source: Harmonizome dataset TISSUES Curated Tissue Protein Expression Evidence Scores
Set type: tissue
Association: protein-tissue associations by integrating evidence from manual literature curation
Measurement: association by literature curation

Genes (23):
- NEK7 (NIMA related kinase 7)
- SOX13 (SRY-box transcription factor 13)
- PLA2G6 (phospholipase A2 group VI)
- GAD2 (glutamate decarboxylase 2)
- CACNA1D (calcium voltage-gated channel subunit alpha1 D)
- ABCC8 (ATP binding cassette subfamily C member 8)
- VAPA (VAMP associated protein A)
- PDX1 (pancreatic and duodenal homeobox 1)
- PFKP (phosphofructokinase, platelet)
- ISL1 (ISL LIM homeobox 1)
- NKX6-1 (NK6 homeobox 1)
- PTPRN (protein tyrosine phosphatase receptor type N)
- MAZ (MYC associated zinc finger protein)
- SPTLC2 (serine palmitoyltransferase long chain base subunit 2)
- ECI2 (enoyl-CoA delta isomerase 2)
- GLP1R (glucagon like peptide 1 receptor)
- ICA1 (islet cell autoantigen 1)
- IGF2BP2 (insulin like growth factor 2 mRNA binding protein 2)
- AGTRAP (angiotensin II receptor associated protein)
- HTATIP2 (HIV-1 Tat interactive protein 2)
- SCGN (secretagogin, EF-hand calcium binding protein)
- GAD1 (glutamate decarboxylase 1)
- ABAT (4-aminobutyrate aminotransferase)

Gene set: endocrine pancreas
That part of the pancreas that acts as an endocrine gland, consisting of the islets of Langerhans, which secrete insulin, glucagon, somatostatin, and sometimes pancreatic polypeptide directly into the bloodstream. (BRENDA Tissue and Enzyme Source Ontology, BTO_0000650)
